GO term: positive regulation of microglia differentiation
Species: Xenopus laevis
Database: Gene Ontology annotations
Description: Any process that activates, maintains or increases the frequency, rate or extent of microglia differentiation, the process in which a relatively unspecialized cell acquires specialized features of a microglial cell.
Identifier: GO:0014008
Synonyms: positive regulation of microglial cell differentiation; up regulation of microglia differentiation; up-regulation of microglia differentiation; upregulation of microglia differentiation
Parent terms: is a regulation of microglia differentiation; is a positive regulation of macrophage differentiation; is a positive regulation of glial cell differentiation
Regulates: positively regulates microglia differentiation
Aspect: biological process
Evidence codes: ISS sequence or structural similarity

Genes annotated directly (1):
- tgfb1.L (transforming growth factor beta 1 L homeolog): acts upstream of or within, ISS
